cytoplasmic side of endosome membrane
Rattus norvegicus, Gene Ontology annotations

The leaflet of the endosome membrane that faces the cytoplasm, including any protein embedded in, attached to, or peripherally associated with it.

Identifier: GO:0010009
Synonyms: external leaflet of endosome membrane; external side of endosome membrane
Parent terms: is a cytoplasmic side of membrane; part of endosome membrane
Child terms with annotated genes: cytoplasmic side of early endosome membrane (5); cytoplasmic side of late endosome membrane (2)
Aspect: cellular component
Evidence codes: ISO sequence orthology; ISS sequence or structural similarity

Genes annotated directly (1):
- Micall1 (MICAL-like 1): located in, ISS; ISO

Further genes annotated to more specific terms (6):
- Rab5a (RAB5A, member RAS oncogene family)
- Rab21 (RAB21, member RAS oncogene family)
- Cdip1 (cell death-inducing p53 target 1)
- Litaf (lipopolysaccharide-induced TNF factor)
- Snx5 (sorting nexin 5)
- Rab5al1 (Rab5a, member RAS oncogene family-like 1)
